Organism: Mus musculus
Source: Enrichr library CellMarker 2024
Set type: marker genes of a cell type
Resource: http://bio-bigdata.hrbmu.edu.cn/CellMarker/

Genes (195):
Acot7, Actb, Actg1, ADH1A, Adora1, Adra2a, Aldh1a1, Aldh2, Aldob, Alox5, Alox5ap, Alpi, Ano6, Ano7, Anxa4, Apoa1, Apoa4, Apoc2, Apoc3, Atp1a1, Atp2a3, Avil, B2m, B3galt5, Bmx,
Bpgm, Bub3, Cables2, Calm1, Calm2, Camk2b, Casz1, Ccdc92, Ccl25, Cd24a, Cd300lf, Cd44, Cd47, Chd4, Chgb, Chn2, Ckap4, Cldn15, Clmn, Cpne8, Cyria, Dclk1, Dgat1, Dmbt1, Dpysl2,
Dtna, Dync1i2, Eef2k, Ehf, Epha7, Eppk1, Ero1b, Erp29, Ethe1, Fabp1, Fabp2, Fam234b, Fryl, Fth1, Fyb1, Galk1, Gapdh, Gcnt1, Gdi1, Gna11, Gpd1, Gprc5c, Gpx1, Gsta1, Gsta4,
Gstm1, Gstm3, Gsto1, Guca2b, H3-3A, H3-3B, H3c14, Hadha, Hck, Hepacam2, Hpgds, Hsd3b7, Hsp90aa1, Ifitm2, Il13ra1, Inpp5d, Inpp5j, Irag2, Itpr2, Jun, Kctd12, Khk, Krt18, Krt19, Krt8,
Lect2, Lgals2, Lima1, Limd2, Ltc4s, Ly6g6d, Ly6g6f, Matk, Mdh2, Mgam, Mgst3, Msi2, MT2A, Nrep, Nrgn, Oat, P4hb, Papss2, Pde2a, Pde9a, Pdgfb, Pgm2l1, Pigq, Pigr, Pigt,
Pik3cg, Pik3r5, Pitx2, Pla2g4a, Plcb2, Plcg2, Plxnb1, Pnpla3, Polr2k, Pou2f3, Ppp1r3b, Ppp3ca, Prap1, Prxl2a, Psd3, Psmd4, Ptgs1, Ptpn6, Pygl, Rab3d, Rap1gap, Reep5, Reg4, Rgs13, Rhog,
Sdcbp2, Selenom, Sh2d7, Skap2, Slc5a1, Slc9a9, Slco3a1, Slco4a1, Snrnp25, Sort1, Sox4, Sox9, Spib, Spindoc, Srrm2, St6galnac2, Strip2, Syngr2, Tafa1, Tagap, Tcf4, Tecpr1, Tkfc, Tm4sf20, Tm4sf4,
Tmem176a, Tmem176b, Tmsb10, Tppp3, Trpm5, Tspan8, Tspo, Tuba1a, Ube2r2, Ucp2, Uqcrq, Usf2, Vav1, Vav3, Wsb1, Yipf1, Zc3h12a, Zfhx2, Zfhx3, Zmat4

Gene list: Brush Cell (Tuft Cell) Intestinal Crypt Mouse
